# sensory perception of sound

Organism: Mus musculus
Source: miEAA, miRPathDB GO Biological process mature

microRNAs (1):
mmu-miR-211-5p
